# RNA-directed RNA polymerase activity

Organism: Xenopus tropicalis
Source: Gene Ontology annotations
Aspect: molecular function
Evidence codes: IEA electronic annotation

Catalysis of the reaction: nucleoside triphosphate + RNA(n) = diphosphate + RNA(n+1); uses an RNA template, i.e. the catalysis of RNA-template-directed extension of the 3'-end of an RNA strand by one nucleotide at a time.

Genes annotated directly (2):
- polr2a (RNA polymerase II subunit A): enables, IEA
- polr2b (polymerase (RNA) II (DNA directed) polypeptide B, 140kDa): enables, IEA

Identifier: GO:0003968
Synonyms: RdRP activity; RNA nucleotidyltransferase (RNA-directed) activity; RNA-dependent RNA polymerase activity; RNA-dependent RNA replicase activity; RNA-directed 5'-3' RNA polymerase activity
Parent terms: is a 5'-3' RNA polymerase activity
